# motor activity (GO:0003774)

Organism: Caenorhabditis elegans
Source: WormEnrichr library GO Molecular Function AutoRIF
Set type: genes linked to the term through PubMed papers that mention both

Genes (12):
- efk-1 (Eukaryotic elongation factor 2 kinase)
- ser-2 (G-protein coupled receptors family 1 profile domain-containing protein;Tyramine receptor Ser-2)
- nlp-3 (Neuropeptide-Like Protein)
- chhy-1 (Chondroitin hydrolase)
- asp-6 (Aspartic protease 6)
- nud-2 (Protein nud-2)
- daf-16 (Forkhead box protein O)
- tyra-3 (G-protein coupled receptors family 1 profile domain-containing protein)
- pdi-2 (Protein disulfide-isomerase 2)
- pld-1 (Phospholipase)
- egl-1 (Programmed cell death activator egl-1)
- casy-1 (Calsyntenin C-terminal domain-containing protein;Secreted calsyntenin-1)
